Organism: Homo sapiens
Source: Orphanet rare diseases and associated genes

Associated genes (1):
- TRDN (triadin): disease-causing germline mutation(s), PMID:25922419 PMID:27807201 PMID:27041150

Disease: TRDN-related isolated congenital long QT syndrome
Identifier: ORPHA:727163
Parent terms: is a Isolated congenital long QT syndrome
